Organism: Drosophila melanogaster
Source: singleCellBase
Tissue: Wing

Markers, PMID 31455604 (2):
teashirt, nub

Cell type: Wing disc proper cells, Wing
Papers: DrosophilaSingle cell transcriptomic landscapes of pattern formation, proliferation and growth in wing imaginal discs
